Organism: Homo sapiens
Source: Enrichr library DisGeNET
Set type: genes associated with a disease
Resource: https://www.disgenet.org

Genes (303):
TRAF2, FOXO1, TNIP1, SERPINC1, TLR9, CALR, CD80, WG, DNER, CD40LG, SUV39H1, PCNA, CXCR4, ICOS, NFKB1, BTK, IL22, C4B, SSB, MIR29B2, MPO, IRF5, NLRP3, CXCL13, FCGR3A,
IL2, MRTFA, SLAMF1, IL1B, IL1A, CCR1, IL21, MAP2K1, TREM1, TPO, AIM2, APOH, ATN1, MFGE8, CD244, MBD2, TRBV20OR9-2, ARID3A, TLR7, ESR1, TG, ACP1, IER3, SLC12A9, MIR145,
NCF2, BLK, HGF, IL1RN, IL6, P2RX7, MYD88, CREBBP, GEM, CD1D, IFNAR2, TLR4, PON1, IL21R, SLAMF6, AFF1, CSF1, TLR5, SLC3A2, F5, TMPRSS11D, CD27, IL4, RAB4A, HDAC9,
PRL, MIR17HG, LOC105369230, HPGDS, IFNA1, TLR6, RO60, IFNG, DNMT3B, CD70, TRAF6, FCGR2C, TP53BP1, C3, CXCR3, DNMT1, FCGR2B, LDLR, CD19, IL10, CD276, TLR2, MS4A1, STAT1, STAT4,
PDE7A, CRP, GRN, CCL3L1, CCL2, TLR8, FASLG, CR2, IL17A, CCL14, CRYGD, FLII, APOM, LEP, IL23A, PROCR, HLA-C, HT, PKLR, TNFRSF17, IL17F, TREX1, APC, TAM, KRT20,
CD247, SERPINE1, IGAN1, CASP8, CORO1A, PRH1, PTPN22, PHRF1, HAL, IFNA13, WDTC1, NUCLEOLIN, ERBB2, IFN1@, RBM45, CD53, LILRB4, FCGR2A, TAGLN2, PGK1, SH2D1A, DKK1, HIVEP3, TNFSF4, ACR,
GRM3, CBL, PDCD4, TNFRSF13C, MTOR, IL18, MIR21, HSP90AA1, BCL2, CD48, F2, SIGLEC14, BGN, ERVW-1, GSTP1, MIR23B, IFI16, GADD45A, SNRPA, CD46, ITGAL, ZNF423, RPS19, EGR3, MIR31,
CCR5, RC3H1, SIRT1, TNF, CDR1, ACE, XRCC5, GATA3, MNAT1, CHST12, EIF2AK2, IGHG3, TNS1, SLEB4, CD274, C4B_2, MIR224, MARK2, MMP11, TRIM69, APCS, PTPRC, PSME3, CDKN3, CD28,
ANXA6, DECR1, PNP, CD44, PRDM1, CD8B, BCHE, CYBB, BRD4, CBLIF, UBASH3B, RFX1, ITGB2, PHGDH, C4A, CASP1, PRKCB, IL17C, MERTK, AR, CAMK4, PRKCQ, CTLA4, CGAS, TRPC6,
CAMP, FLI1, CD14, MTHFR, PRH2, MAPK1, SSRP1, ICAM1, C1QA, ITGAM, PBX1, HSP90B1, CD36, TYK2, CAVIN2, EGR2, MECP2, PC, BLNK, FCGR3B, SPP1, DHX9, CDKN1A, MAP4K3, EZH2,
CD2, PRF1, KLK4, MIR146A, DLAT, EPHB2, ANXA5, MPIG6B, CFHR1, CAST, TNFSF13B, HLA-DRB1, CPD, STAT3, FOXJ1, FAM167A, BCR, DNMT3A, FOXP3, HMGB1, RBFOX3, ANXA2, TRIM21, PRKCD, ETS1,
MAVS, MIR148A, FAS, PDCD1, GPI, CD40, EGFR, KIR3DL1, MIR29B1, RNPC3, F3, CD74, IRF7, NT5C3A, HRES1, XRCC6, IL5, TYRO3, ENO1, PAX5, VWF, MBL2, CREM, IFIH1, SNRNP70,
TBX21, TICAM1, MIF

Gene set: Lupus Erythematosus
